GO term: protein kinase regulator activity
Species: Canis lupus familiaris
Database: Gene Ontology annotations
Description: Modulates the activity of a protein kinase, an enzyme which phosphorylates a protein.
Identifier: GO:0019887
Parent terms: is a kinase regulator activity
Child terms with annotated genes: protein kinase inhibitor activity (52); cAMP-dependent protein kinase regulator activity (7); phosphorylase kinase regulator activity (1); calcium-dependent protein kinase regulator activity (2); cyclin-dependent protein kinase regulator activity (49); protein kinase activator activity (94)
Aspect: molecular function
Evidence codes: IBA biological aspect of ancestor; IEA electronic annotation

Genes annotated directly (1):
- CDC37 (cell division cycle 37, HSP90 cochaperone): contributes to, IEA

Genes annotated directly: enables, IBA; IEA (6):
- ANKRD54 (ankyrin repeat domain 54)
- KIDINS220 (kinase D interacting substrate 220)
- PRKAG2 (protein kinase AMP-activated non-catalytic subunit gamma 2)
- GCN1 (GCN1 activator of EIF2AK4)
- PRKAG3 (protein kinase AMP-activated non-catalytic subunit gamma 3)
- PRKAG1 (protein kinase AMP-activated non-catalytic subunit gamma 1)

Genes annotated directly: enables, IEA (6):
- A0A8I3RUN5
- APC (APC regulator of WNT signaling pathway)
- CSNK2B (casein kinase 2 beta)
- RAC2 (Rac family small GTPase 2)
- RGCC (regulator of cell cycle)
- TTN (titin)

Further genes annotated to more specific terms (171):
SPRY2 LOC119867150 TGFB1 PRKAR2A LOC102156800 CNPPD1 MAP3K13 TOM1L1 GPRC5A PRKRIP1 CCNO A0A8I3MVX6 CCNT1 SAV1 RASIP1 MNAT1 GHRL CDKN1A CNOT12 GRM5 DBF4B CCNE1 FAM20A CCNK LOC487020
CAMK2N2 DGKQ MTCP1 A0A8I3NZG6 CCNG1 CKS2 WNT11 A0A8I3NKA2 RICTOR DAZAP2 A0A8I3SAH2 PRKCD AGRN HBEGF DELE1 A0A8I3NRG8 CCDC88A CCNA1 PRKAR1B CKS1B A0A8I3N6F7 RAD50 MACROH2A1 GREM1 MT-III
MBIP CAMK2N1 ABL1 SPRED2 CDKN2B PARP16 INCA1 GPRC5D CCNL2 RPLP1 ALKAL2 RPTOR NRG1 AFAP1L2 IBTK CDK5R1 PKIA CIT A0A8I3Q225 TCL1A RAB13 SPDYA CAB39L DAXX CCNB2
PARP6 CCNH MAP2K1 PRKAR1A SPRED1 CCNC ALKAL1 CAB39 WNK1 MAPRE3 ANGPT4 ALS2 CCNT2 ABI1 A0A8I3NMS6 CCNY LTF CDKN2D CCNYL1 STK11 CEP43 QARS1 CCNE2 CASP3 CCNL1
EGF CDKN2C MAP2K2 ALK CCNP GPRC5B STRADB CCND3 MAP3K20 MOB3A NEK9 CCNB1 CCNB3 SPRY4 INKA2 CAV1 TAB1 MOB1B PRKAR2B CCND1 EPO MLST8 CCNF NGF EGFR
TRIB3 HSPA5 HEXIM2 INKA1 CDKN1C MOB1A GPRC5C PTPRC ATAD3A PTPRB SH3BP5L SH3BP5 TCL1B PPEF2 NCK1 CCNG2 IQGAP1 SPRY3 A0A8I3RX24 SPRY1 IGF2 CD24 CDKN1B FERMT2 PREX1
EREG ANKLE2 TPX2 LOC611691 MOB3B ERBB3 SOCS3 CCNQ AXIN1 A0A8I3PB01 SMCR8 SAP30BP NOLC1 CCNJ STRADA CD40LG TOPBP1 DUS2 CCNA2 LRP6 ETAA1
